Organism: Homo sapiens
Source: ScType database
Tissue: Hippocampus

Expressed markers (11):
- CLDN22 (claudin 22)
- CD109 (CD109 molecule)
- IYD (iodotyrosine deiodinase)
- CYP26B1 (cytochrome P450 family 26 subfamily B member 1)
- PRKCD (protein kinase C delta)
- IFI203
- PRSS35 (serine protease 35)
- HS3ST4 (heparan sulfate-glucosamine 3-sulfotransferase 4)
- CPNE9 (copine family member 9)
- HOMER3 (homer scaffold protein 3)
- BOK (BCL2 family apoptosis regulator BOK)

Cell type: CA3-dorsal Principal, Hippocampus
